transgene expression variant
Caenorhabditis elegans, WormBase phenotype annotations

Any variation in the characteristic expression of a gene product produced by exogenous DNA that has been introduced into the organism compared to control animals.

Identifier: WBPhenotype:0000306
Parent terms: is a gene expression variant
Child terms with annotated genes: pattern of transgene expression variant (1978); level of transgene expression variant (1929); repetitive transgene expression variant (1)
Further genes annotated only to more specific terms: 2805

Genes whose perturbation gives this phenotype (243):
- sod-1 (Superoxide dismutase): (RNAi) WBPaper00044984
- rbm-25 (PWI domain-containing protein;RRM domain-containing protein): (RNAi) WBPaper00031224
- mdt-15: (RNAi) WBPaper00042204
- pgl-1: (allele) WBPaper00057192
- C15C6.1: (RNAi) WBPaper00031224
- flr-3: (allele) WBPaper00038347
- atg-7: (RNAi) WBPaper00036072
- eif-3.B: (RNAi) WBPaper00029254
- mel-46: (allele) WB:WBVar00250705
- ceh-16: (RNAi) WBPaper00024903
- ctl-1: (RNAi) WBPaper00044984
- rbm-22: (RNAi) WBPaper00042204
- spg-7: (RNAi) WBPaper00029254
- puf-9: (allele) WBPaper00029255
- rab-5: (RNAi) WBPaper00038320; (RNAi) WBPaper00038458
- F53F4.11 (Ribosomal L1 domain-containing protein): (RNAi) WBPaper00029254
- mop-25.3: (allele) WB:WBVar00250861
- elt-6 (Transcription factor elt-6): (RNAi) WBPaper00026980
- hbl-1: (RNAi) WBPaper00005908; (RNAi) WBPaper00028747; (RNAi) WBPaper00034754
- vps-45: (RNAi) WBPaper00031805
- mtrr-1: (RNAi) WBPaper00044854
- trx-1: (allele) WBPaper00038115
- elt-3: (RNAi) WBPaper00026980; (RNAi) WBPaper00053771
- mrpl-2: (RNAi) WBPaper00042204
- copg-1: (RNAi) WBPaper00042204
- pas-6: (RNAi) WBPaper00031084
- B0207.6: (RNAi) WBPaper00031224
- cogc-4: (RNAi) WBPaper00031224
- lrk-1: (allele) WB:WBVar00250861
- ddx-23: (RNAi) WBPaper00031224
- lin-42: (RNAi) WBPaper00028747
- lir-1: (RNAi) WBPaper00061724
- ceh-18: (RNAi) WBPaper00031224
- eif-1: (RNAi) WBPaper00029254
- end-3: (RNAi) WBPaper00026980
- cacn-1: (RNAi) WBPaper00045459
- dpm-1: (RNAi) WBPaper00045573
- ndab-2: (RNAi) WBPaper00042204
- nuo-1: (RNAi) WBPaper00029254; (RNAi) WBPaper00042204
- orc-2: (RNAi) WBPaper00031224
- ndub-2: (RNAi) WBPaper00042204
- T08B1.1: (RNAi) WBPaper00042204
- stt-3: (RNAi) WBPaper00045573
- nhr-25: (RNAi) WBPaper00028747
- prp-38: (RNAi) WBPaper00042204
- daf-2: (RNAi) WBPaper00029254
- vha-6: (RNAi) WBPaper00029254
- rps-11: (RNAi) WBPaper00029254
- mbk-2: (RNAi) WBPaper00006085
- asg-1: (RNAi) WBPaper00042204
- Y19D2B.1: (RNAi) WBPaper00031224
- T23G4.128: (allele) WBPaper00031953
- tba-2: (RNAi) WBPaper00031224
- vps-41: (RNAi) WBPaper00031805
- lin-44: (allele) WBPaper00031953
- ostb-1: (RNAi) WBPaper00045573
- dmd-3: (allele) WBPaper00031953
- rab-7: (RNAi) WBPaper00031805
- swsn-9 (Bromo domain-containing protein): (RNAi) WBPaper00040280
- Y87G2A.1: (RNAi) WBPaper00031224
- B0511.6: (RNAi) WBPaper00029254
- hda-4: (RNAi) WBPaper00028910
- npp-10: (RNAi) WBPaper00036107
- crml-1: (allele) WBPaper00032941
- egl-38: (allele) WBPaper00023860
- F27E5.3: (allele) WB:WBVar00249497
- use-1: (RNAi) WBPaper00031224
- vps-34: (RNAi) WBPaper00038320
- vps-39 (CNH domain-containing protein;Vacuolar protein sorting-associated protein 39 homolog): (RNAi) WBPaper00031805
- nstp-3: (RNAi) WBPaper00042204
- erm-1: (RNAi) WBPaper00029254
- dnc-1: (RNAi) WBPaper00031224
- daf-11: (allele) WBPaper00032073
- lsy-6: (allele) WBPaper00035558
- nhr-45: (allele) WBPaper00036254
- sop-2: (RNAi) WBPaper00031224
- sor-1: (RNAi) WBPaper00027128
- rotr-1: (RNAi) WBPaper00042204
- F19B6.1: (RNAi) WBPaper00029254
- bcl-11: (RNAi) WBPaper00031224
- lin-14: (RNAi) WBPaper00028747
- elt-1: (RNAi) WBPaper00026980
- C32C4.16: (allele) WBPaper00035558
- npp-7: (RNAi) WBPaper00036107
- glc-3: (allele) WBPaper00038117
- elo-3: (RNAi) WBPaper00042204
- nhr-17: (RNAi) WBPaper00042204
- bli-1 (Cuticle collagen bli-1): (RNAi) WBPaper00028747
- cyc-1: (RNAi) WBPaper00042204
- nhr-23: (RNAi) WBPaper00028747
- ubc-13: (RNAi) WBPaper00042204
- algn-7: (RNAi) WBPaper00045573
- nobh-1: (RNAi) WBPaper00029254
- gsk-3: (RNAi) WBPaper00026975
- nekl-2: (RNAi) WBPaper00031224
- bec-1: (RNAi) WBPaper00029139; (RNAi) WBPaper00036072
- xpo-1: (RNAi) WBPaper00031224
- htz-1: (RNAi) WBPaper00028549
- atp-2: (RNAi) WBPaper00029254
- ykt-6: (RNAi) WBPaper00045573
- vps-18: (RNAi) WBPaper00031805
- mmad-1 (Methylmalonic aciduria and homocystinuria type D homolog, mitochondrial): (RNAi) WBPaper00044854
- nsun-1: (RNAi) WBPaper00029254
- pha-4: (RNAi) WBPaper00044984
- ZK355.2: (RNAi) WBPaper00042204
- wrm-1: (RNAi) WBPaper00024672
- ints-2 (INTegrator complex Subunit homolog): (RNAi) WBPaper00042204
- ndub-10: (RNAi) WBPaper00029254
- F57B9.3: (RNAi) WBPaper00029254
- daf-16: (RNAi) WBPaper00032950
- tbx-9: (RNAi) WBPaper00024194
- rps-8: (RNAi) WBPaper00029254
- Y53G8AR.9: (RNAi) WBPaper00031224
- prp-4: (RNAi) WBPaper00042204
- cct-4: (RNAi) WBPaper00029254
- skr-18: (RNAi) WBPaper00031224
- pas-3: (RNAi) WBPaper00031224
- ced-1: (RNAi) WBPaper00031805
- ints-6: (RNAi) WBPaper00029254
- tba-4: (RNAi) WBPaper00031224
- W07E6.5: (RNAi) WBPaper00029254
- lin-28: (RNAi) WBPaper00028747; (RNAi) WBPaper00031224
- aptf-1: (allele) WBPaper00049336
- csp-2: (RNAi) WBPaper00042204
- bar-1: (RNAi) WBPaper00031224
- mec-7: (RNAi) WBPaper00031224
- cdc-42: (RNAi) WBPaper00064401
- F56B3.4: (RNAi) WBPaper00031224
- sbp-1: (RNAi) WBPaper00042204
- sta-2: (RNAi) WBPaper00053771
- epc-1: (RNAi) WBPaper00042204
- C02B4.t2: (RNAi) WBPaper00042204
- rabx-5: (allele) WBPaper00038458; (RNAi) WBPaper00038458
- algn-14: (RNAi) WBPaper00045573
- hsp-90: (RNAi) WBPaper00042465
- arf-1: (RNAi) WBPaper00031224
- rbm-26: (RNAi) WBPaper00042204
- spn-4: (RNAi) WBPaper00004995
- somi-1: (RNAi) WBPaper00040280
- elt-2: (RNAi) WBPaper00026980
- dad-1: (RNAi) WBPaper00045573
- par-2: (RNAi) WBPaper00024378
- pri-2: (RNAi) WBPaper00042204
- Y37D8A.19: (RNAi) WBPaper00028747
- car-1: (RNAi) WBPaper00040280
- eat-6: (RNAi) WBPaper00042204
- rme-6: (RNAi) WBPaper00038458
- cox-7C: (RNAi) WBPaper00029254
- end-1 (GATA-type domain-containing protein): (RNAi) WBPaper00026980
- mdss-1: (allele) WBPaper00035558
- hsp-1: (RNAi) WBPaper00042465
- aqp-1: (allele) WBPaper00038115
- atg-3: (RNAi) WBPaper00031224
- unc-59: (RNAi) WBPaper00031224
- tbx-8: (RNAi) WBPaper00024194
- atg-18: (RNAi) WBPaper00036072
- inpp-1: (RNAi) WBPaper00042204
- atp-1: (RNAi) WBPaper00029254
- nob-1: (allele) WB:WBVar00054597
- spd-1: (RNAi) WBPaper00031224
- bli-5: (RNAi) WBPaper00027125
- inf-1: (RNAi) WBPaper00029254
- algn-11: (RNAi) WBPaper00045573
- lgg-1: (RNAi) WBPaper00036072
- lin-17: (allele) WBPaper00005357
- ZK1127.5 (putative RNA 3'-terminal phosphate cyclase-like protein): (RNAi) WBPaper00029254
- cyc-2.1: (RNAi) WBPaper00042204
- skr-2: (RNAi) WBPaper00044751
- rps-3 (Small ribosomal subunit protein uS3): (RNAi) WBPaper00029254
- vps-11: (RNAi) WBPaper00031805
- ncbp-1 (Nuclear cap-binding protein subunit 1): (RNAi) WBPaper00031224
- flr-4: (allele) WBPaper00038347
- rbm-39: (RNAi) WBPaper00031224
- pigb-1: (RNAi) WBPaper00029254
- sft-4: (RNAi) WBPaper00031224
- phkg-1: (RNAi) WBPaper00031224
- algn-13: (RNAi) WBPaper00045573
- mom-2: (RNAi) WBPaper00024672
- gei-4: (RNAi) WBPaper00042204
- dyci-1: (RNAi) WBPaper00031224
- algn-2: (RNAi) WBPaper00045573
- T06A10.108: (allele) WB:WBVar00250705
- src-1: (RNAi) WBPaper00064401
- ifg-1: (RNAi) WBPaper00029254
- tin-44: (RNAi) WBPaper00042204
- xpd-1: (RNAi) WBPaper00031224
- pdtf-1: (RNAi) WBPaper00061724
- egl-45: (RNAi) WBPaper00029254
- orc-4: (RNAi) WBPaper00031224
- hif-1: (allele) WBPaper00049131
- efl-1: (RNAi) WBPaper00026839
- cct-6: (RNAi) WBPaper00029254
- lin-41: (allele) WBPaper00031953; (RNAi) WBPaper00005908; (RNAi) WBPaper00028747
- pop-1: (RNAi) WBPaper00031224; (RNAi) WBPaper00031416; (RNAi) WBPaper00026730
- cyd-1: (allele) WBPaper00026839
- eif-3.F: (RNAi) WBPaper00029254
- ctl-3: (RNAi) WBPaper00044984
- egl-18 (Putative transcription factor egl-18): (RNAi) WBPaper00026980
- W03C9.5: (RNAi) WBPaper00031805
- dpy-21: (RNAi) WBPaper00031224
- dre-1 (F-box domain-containing protein;F-box protein dre-1): (RNAi) WBPaper00042204
- dcr-1: (RNAi) WBPaper00006077; (RNAi) WBPaper00031224
- rpl-27: (RNAi) WBPaper00028747
- lin-23: (allele) WBPaper00025079
- unc-3: (allele) WBPaper00032217
- algn-5: (RNAi) WBPaper00045573
- vig-1: (RNAi) WBPaper00006077
- vha-9: (RNAi) WBPaper00028747
- daf-8: (allele) WBPaper00032073
- let-526: (RNAi) WBPaper00031224
- atp-3: (RNAi) WBPaper00029254
- kin-19: (RNAi) WBPaper00026975
- ndub-8: (RNAi) WBPaper00042204
- rpl-32: (RNAi) WBPaper00028747
- daf-28: (allele) WBPaper00038115
- F14B6.4: (RNAi) WBPaper00042204
- vps-16: (RNAi) WBPaper00031805
- tlp-1: (allele) WBPaper00031953
- rars-1: (RNAi) WBPaper00032521
- rbm-7: (RNAi) WBPaper00028747
- nhr-74: (RNAi) WBPaper00042204
- unc-45: (allele) WBPaper00040187
- vhl-1: (allele) WBPaper00049131
- prp-18: (RNAi) WBPaper00031224
- rpl-31: (RNAi) WBPaper00028747
- fax-1: (allele) WBPaper00026828
- madf-3: (RNAi) WBPaper00031224
- arf-5: (RNAi) WBPaper00031224
- hmg-4: (RNAi) WBPaper00042204
- ham-3: (RNAi) WBPaper00040280
- vha-16: (RNAi) WBPaper00028747
- sdhb-1: (RNAi) WBPaper00042217
- alg-1: (RNAi) WBPaper00006077
- T25B9.9: (RNAi) WBPaper00042204
- pst-2: (RNAi) WBPaper00042204
- sap-49: (RNAi) WBPaper00042204
- Y51H7C.9: (RNAi) WBPaper00031224
- nduf-7 (putative NADH dehydrogenase): (RNAi) WBPaper00042204
- dph-2: (RNAi) WBPaper00028747
- daf-19: (allele) WBPaper00037652; (allele) WBPaper00046396
- tsn-1: (RNAi) WBPaper00006077
- npp-8: (RNAi) WBPaper00036107
- pold-1: (RNAi) WBPaper00028911
